multiple pterygium syndrome(DOID:0080110)
Caenorhabditis elegans, WormEnrichr library Human Diseases from WormBase 2018

Set type: genes linked to a human disease

Genes (16):
- unc-38 (Acetylcholine receptor subunit alpha-type unc-38)
- unc-54 (Myosin-4)
- acr-8 (AcetylCholine Receptor)
- lev-8 (AcetylCholine Receptor)
- myo-1 (Myosin-1)
- unc-63 (Acetylcholine receptor subunit alpha-type unc-63)
- myo-2 (Myosin-2)
- myo-6 (Myosin motor domain-containing protein;Myosin_tail_1 domain-containing protein)
- acr-2 (Acetylcholine receptor subunit beta-type acr-2)
- lev-1 (Acetylcholine receptor subunit beta-type lev-1)
- acr-6 (AcetylCholine Receptor)
- unc-29 (Acetylcholine receptor subunit beta-type unc-29)
- acr-12 (AcetylCholine Receptor)
- acr-3 (Acetylcholine receptor subunit beta-type acr-3)
- myo-3 (Myosin-3)
- myo-5 (MYOsin heavy chain structural genes)
